Gene list: Cetuximab
Species: Homo sapiens
Database: Harmonizome dataset DrugBank Drug Targets
Link: http://www.drugbank.ca/drugs/DB00002
Set type: drug
Association: protein-drug associations by manual literature curation
Measurement: association by literature curation

Genes (12):
C1QA, C1QB, C1QC, C1R, C1S, EGFR, FCGR1A, FCGR2A, FCGR2B, FCGR2C, FCGR3A, FCGR3B
